Organism: Homo sapiens
Source: miEAA, NPInter mature

microRNAs (1):
- hsa-miR-493-3p

microRNA set: DIMT1
